# metalloexopeptidase activity (GO:0008235)

Organism: Caenorhabditis elegans
Source: WormEnrichr library Coexpression Predicted GO Molecular Function 2018
Set type: genes predicted for the term from their co-expression with genes already linked to it

Genes (147):
rfip-1, kcc-2, kin-2, lev-11, eps-8, ZC434.9, ugt-48, tba-4, alh-6, fard-1, nas-37, mct-4, csq-1, exc-15, tag-343, unc-43, lin-18, spl-1, gly-5, ipgm-1, unc-15, nhx-8, T06A4.3, mrp-1, nhl-1,
gon-1, ads-1, got-1.2, trak-1, fut-8, unc-82, dhs-3, Y16B4A.2, F22E12.1, srf-3, aqp-7, vha-16, hmit-1.3, pept-1, tnt-2, pcp-1, pde-4, haf-9, ptc-3, T16G12.1, osm-7, acox-1.4, ugt-6, vha-12, K02G10.5,
lgc-34, kvs-5, bli-3, unc-49, sdha-1, gta-1, kin-29, R07E3.1, Y32F6B.1, pcp-3, him-4, mxl-3, klp-4, K02F3.2, C26B9.5, F56F10.1, gcp-2.1, pde-6, sma-5, gst-36, twk-8, pcp-4, apy-1, inx-16, pitp-1,
dhcr-24, dpy-18, prdh-1, dapk-1, pcp-2, saeg-1, unc-105, ctsa-2, ctsa-4.1, F35H10.10, kcc-1, gly-8, C18B2.5, slc-36.2, gcst-1, T10H10.2, gldc-1, Y32F6A.4, bcat-1, bar-1, C14H10.3, soc-2, alh-3, lgc-21, F02D8.4,
ltah-1.2, ketn-1, C38H2.2, suro-1, vha-6, inx-15, AC3.5, mca-2, cept-1, mrp-3, cpz-2, nhx-2, nhx-9, asp-2, unc-54, Y47G6A.19, pept-3, vha-5, pgp-3, daf-9, aldo-1, zyx-1, amt-4, asb-2, vha-11,
dpyd-1, abt-4, mct-3, haf-4, tdo-2, famk-1, ugt-65, hex-2, itr-1, nep-2, dlk-1, tax-6, ctsa-3.1, acox-1.2, mup-2, zipt-13, nkb-3, unc-22, ipp-5, cpna-1, ugt-17, glt-1
